Biopterin metabolism
Homo sapiens, EHMN, ConsensusPathDB

Genes (15):
- OCA2 (OCA2 melanosomal transmembrane protein)
- SLC6A14 (solute carrier family 6 member 14)
- SLC26A4 (solute carrier family 26 member 4)
- SLC26A6 (solute carrier family 26 member 6)
- SLC38A1 (solute carrier family 38 member 1)
- SLC7A1 (solute carrier family 7 member 1)
- PCBD1 (pterin-4 alpha-carbinolamine dehydratase 1)
- PCBD2 (pterin-4 alpha-carbinolamine dehydratase 2)
- SLC43A2 (solute carrier family 43 member 2)
- SLC38A4 (solute carrier family 38 member 4)
- PTS (6-pyruvoyltetrahydropterin synthase)
- SLC16A10 (solute carrier family 16 member 10)
- SLC38A2 (solute carrier family 38 member 2)
- SLC7A3 (solute carrier family 7 member 3)
- SLC7A2 (solute carrier family 7 member 2)
